Organism: Homo sapiens
Source: Probes & Drugs

Targets (7):
- CCNA2 (cyclin A2): biochemical pActivity 5.15
- CCNB1 (cyclin B1): cellular pActivity 4.54
- CCNB2 (cyclin B2): cellular pActivity 4.54
- CCNB3 (cyclin B3): cellular pActivity 4.54
- CCNE1 (cyclin E1): cellular pActivity 4.84
- CDK1 (cyclin dependent kinase 1): cellular pActivity 4.54
- CDK2 (cyclin dependent kinase 2): biochemical pActivity 5.15

Compound: Benfluorene
